Organism: Homo sapiens
Source: ChEA3 tissue library, colon
Content: genes co-expressed with the factor in samples of this tissue

Co-expressed genes (300):
ARHGEF12, VIRMA, ZSCAN29, RBSN, ZBTB41, RAB3GAP2, AQR, GAPVD1, UBE3A, MGA, ZZZ3, ZNF12, ZYG11B, DDI2, SBNO1, CEP97, RANBP2, MTPAP, DYNC1H1, MOB1B, UBN2, PDS5A, KIAA1958, ZNF106, HLCS,
ZNF252P, CLASP2, UBR1, LRRC58, CDC40, RAD54L2, TRIM33, FAM20B, TASOR, TMEM245, ANGEL2, NSD1, ESYT2, RBAK, MED13, FBXW2, TAOK1, MORC3, VHL, AGO1, RO60, KLHL36, SBF2, CLPX, ZNF770,
VPS41, FOXK1, SMAD4, TMED8, DIS3, KCTD18, ANKIB1, USP24, TASOR2, WDFY3, APPBP2, TRIM24, RSF1, CEP350, MFN1, RAD50, LRP6, ZBTB44, TPP2, VWA8, SOCS7, CPSF2, LMBR1, RC3H2, CCP110,
ZNF616, DHX8, HERC2, TULP4, MAP3K7, SENP6, ZMYM4, RFC1, HECTD1, ZKSCAN1, USP33, UBA6, BMPR1A, SLC9A7, UBR5, ZNF24, CEP192, FBXL4, NOL9, TPR, ZNF561, UHMK1, CLCC1, NBAS, MLH3,
BIRC6, RB1CC1, YY1, RALGAPB, ATAD1, ZKSCAN8, BRAF, DHX57, AHCTF1, BDP1, MYO9A, DCAF16, ACAP2, HELZ, AGGF1, TRIP11, ICE1, ZBED6, STK3, KIF1B, TCF20, VCPIP1, SNTB2, ARIH1, ZNF236,
DNAJB14, TNKS, KDM5A, DDHD2, MCM8, OTUD7B, TTC3, TLK2, ASH1L, MYCBP2, RLIM, ZNG1B, RASAL2, TRPM7, USP25, CSPP1, LRPPRC, CDK13, OTULIN, FAM149B1, PAXIP1, MKLN1, THUMPD1, LIMD1, CPD,
USP31, RUFY2, CDK12, ICE2, KPNA6, UGGT1, SLC37A3, ZFP62, OTUD3, UTP14C, FKTN, DFFA, VPS8, GAN, ZNF621, PPP4R2, CEP120, ZC3H11A, FANCM, PAFAH1B2, NEK4, REPS1, ZMYM1, SIKE1, UBE3C,
CFAP97, BTAF1, TNPO1, RYK, ZNF587B, TRIP12, MED13L, INO80, LNPK, KLHDC10, RIF1, SPAST, ZNF121, TOR1AIP2, TOP2B, TOMM70, BBX, DPY19L4, NAA25, ZNF639, NUP133, TAF1, ARK2N, ATG14, TGS1,
CSNK1A1, ZNF658B, YEATS2, ORC2, NCKAP1, MTMR9, AASDH, SMG1, PARD3, POLR2B, OSBPL8, ELP2, EXOSC6, RICTOR, RAB21, HERC1, ZNF780B, PURB, PTCD3, LRIG2, MTMR12, DOCK5, TTF2, ZNF544, ZNF699,
PCM1, MSH3, ANAPC1, SNX27, CHD7, ZC3H14, SETX, ZBTB37, ERCC4, DZIP3, ZNF33B, EFR3A, BOD1L1, FZD3, EXOC5, NCBP3, EXOC8, SMU1, SMAD5, MAP3K4, ALMS1, ERCC6L2, PDE12, MDN1, ZNF680,
KPNA4, PLEKHA8, DNAJC21, ECPAS, CDC42BPA, RPL7L1, USP37, RAB11FIP2, GATAD1, RBL1, BPTF, PRKAR2A, VPS54, RALGAPA1, KRIT1, NUP43, SMARCAD1, ATMIN, SCAF11, KIAA1143, NR2C2, IREB2, USP32, OPA1, ZNF318,
NAA15, STYX, PIK3C2A, KNOP1, APPL1, CBX5, KICS2, MIGA1, TRIM4, DICER1, NOTCH2, PIK3C3, EIF4B, KAT6A, AKAP11, SDE2, KNL1, GATC, PRKX, DPY19L1P1, ZCCHC7, CHD8, ZNF805, BLTP2, RBM27

Transcription factor: ZNF623 (zinc finger protein 623)
